Organism: Rattus norvegicus
Source: Alliance of Genome Resources disease annotations
Evidence codes: IEA electronic annotation

Associated genes (1):
- Acad9 (acyl-CoA dehydrogenase family, member 9): implicated via orthology, IEA based on ACAD9 (Hsa), Acad9 (Mmu), Egm (Dme)

Disease: nuclear type mitochondrial complex I deficiency 20
A nuclear type mitochondrial complex I deficiency characterized by infantile onset of acute metabolic acidosis, hypertrophic cardiomyopathy, and muscle weakness associated with deficiency of mitochondrial complex I activity in muscle, liver, and fibroblasts that has material basis in homozygous or compound heterozygous mutation in the ACAD9 gene on chromosome 3q21.3.
Identifier: DOID:0112072
Synonyms: ACAD9 deficiency; ACAD9-RELATED CONDITION; ACAD9-RELATED DISORDERS; Acyl-CoA dehydrogenase 9 deficiency; deficiency of acyl-CoA dehydrogenase family, member 9; MC1DN20
Parent terms: is a autosomal recessive disease; is a nuclear type mitochondrial complex I deficiency; is a hypertrophic cardiomyopathy; is a Acidoses; is a Muscle Weakness; is a amino acid metabolic disorder
